nascent polypeptide-associated complex
Dictyostelium discoideum, Gene Ontology annotations

A heterodimeric protein complex that can reversibly bind to ribosomes, and is located in direct proximity to newly synthesized polypeptide chains as they emerge from the ribosome.

Identifier: GO:0005854
Synonyms: NAC; NACA
Parent terms: is a protein-containing complex; part of cytoplasm
Aspect: cellular component
Evidence codes: IBA biological aspect of ancestor; IEA electronic annotation; ISS sequence or structural similarity

Genes annotated directly (2):
- nacB (nascent polypeptide-associated complex NAC domain-containing protein): part of, IBA
- nacA (hypothetical protein): part of, IEA; ISS
